autosomal recessive congenital ichthyosis 14
Drosophila melanogaster, Alliance of Genome Resources disease annotations

An autosomal recessive congenital ichthyosis that is characterized by lamellar ichthyosis, ectropion, eclabium and hyperkeratosis that has material basis in homozygous or compound heterozygous mutation in the SULT2B1 gene on chromosome 19q13.

Identifier: DOID:0080258
Synonyms: ARCI14; SULT2B1-RELATED CONDITION
Parent terms: is a autosomal recessive congenital ichthyosis
Evidence codes: IEA electronic annotation

Associated genes (2):
- St1 (Sulfotransferase 1): implicated via orthology, IEA based on SULT2B1 (Hsa)
- St3 (Sulfotransferase 3): implicated via orthology, IEA based on SULT2B1 (Hsa)
